uropod
Homo sapiens, Harmonizome dataset GO Cellular Component Annotations 2015

A membrane projection with related cytoskeletal components at the trailing edge of a cell in the process of migrating or being activated, found on the opposite side of the cell from the leading edge or immunological synapse, respectively. (Gene Ontology, GO_0001931)

Link: http://amigo.geneontology.org/amigo/term/GO:0001931
Set type: cellular component

Genes (7):
- PSTPIP1 (proline-serine-threonine phosphatase interacting protein 1)
- MYH9 (myosin heavy chain 9)
- PIP5K1C (phosphatidylinositol-4-phosphate 5-kinase type 1 gamma)
- EZR (ezrin)
- MSN (moesin)
- ICAM2 (intercellular adhesion molecule 2)
- PIP5K1B (phosphatidylinositol-4-phosphate 5-kinase type 1 beta)
